Organism: Homo sapiens
Source: DisGeNET, all sources
Class: Disease or Syndrome

Score 0.1 to 0.3 (2):
- CDKN2A (cyclin dependent kinase inhibitor 2A)
- TP53 (tumor protein p53)

Score below 0.1, mostly text-mined (76):
COPD, MDM2, BMI1, NPM1, COMMD3-BMI1, CDK4, PTEN, ALB, ATM, RUNX1T1, COL4A5, EGFR, IL6, TBX3, CBX7, CPAP, SLC2A10, ABL1, ABO, ACTB, PARP1, AGT, AGTR1, BCR, RUNX1,
CDKN2B, CHGB, CYP1A1, DMP1, DPYD, DPYS, E2F1, FOXM1, GCLC, AGFG1, IDH1, IGFBP2, IL1RN, IL2RG, CXCL8, IL10, MBL2, MTTP, MUC1, MYC, NOTCH1, PIK3C3, POR, PPBP, PTH,
RARB, SFTPB, SFTPD, TBX2, HNF1A, TCF7, TLR4, TWIST1, VEGFA, VWF, RAB11A, MBD2, PRC1, GDF15, PPP6R2, DMTF1, HUWE1, RASSF1, IFIH1, CDK5RAP3, BTBD8, LINC01194, POTEF, SFTPA2, RN7SL263P,
H3P10

Disease: Acute respiratory failure
UMLS: C0264490
